# PMC4471824-mmc4.xlsx-Up-Downregulated Genes-Unnamed 9

Organism: Homo sapiens
Source: Enrichr library Rummagene signatures
Set type: gene sets mined from supplementary tables of open-access papers
Resource: https://rummagene.com/

Labelled up (25):
TF FOXF2 FOXF1 WDR72 SLC5A12 NRCAM MAP2 TNFAIP6 CRMP1 PLVAP HACD1 KLB JUP NCAM1 ACTN3 KLF1 NOVA1 LAMA4 SERPINC1 FUT9 NFKBIZ CLGN VXN APOC1 CD200

Study: PMC4471824
